proton-transporting ATP synthase activity, rotational mechanism
Xenopus laevis, Gene Ontology annotations

Enables the synthesis of ATP from ADP and phosphate by the transfer of protons from one side of a membrane to the other by a rotational mechanism driven by a gradient according to the reaction: ADP + phosphate + 5 H+(out) => ATP + H2O + 4 H+(in).

Identifier: GO:0046933
Synonyms: hydrogen ion transporting ATP synthase activity, rotational mechanism
Parent terms: is a proton channel activity; is a ligase activity
Aspect: molecular function
Evidence codes: IEA electronic annotation

Genes annotated directly: enables, IEA (10):
- atp5f1c.L (ATP synthase F1 subunit gamma L homeolog)
- atp5f1a.L (ATP synthase F1 subunit alpha L homeolog)
- atp5f1b.L (ATP synthase F1 subunit beta L homeolog)
- atp5f1d.S (ATP synthase F1 subunit delta S homeolog)
- atp5f1a.S (ATP synthase F1 subunit alpha S homeolog)
- atp5po.L (ATP synthase peripheral stalk subunit OSCP L homeolog)
- atp5po.S (ATP synthase peripheral stalk subunit OSCP S homeolog)
- atp5f1d.L (ATP synthase F1 subunit delta L homeolog)
- atp5f1b.S (ATP synthase F1 subunit beta S homeolog)
- atp5f1c.S (ATP synthase F1 subunit gamma S homeolog)
